Organism: Xenopus tropicalis
Source: Alliance of Genome Resources disease annotations
Evidence codes: IEA electronic annotation

Associated genes (1):
- kmt5b (lysine methyltransferase 5B): implicated via orthology, IEA based on KMT5B (Hsa)

Disease: autosomal dominant intellectual developmental disorder 51
An autosomal dominant intellectual developmental disorder that has material basis in heterozygous mutation in the KMT5B gene on chromosome 11q13.
Identifier: DOID:0080232
Synonyms: autosomal dominant mental retardation 51; INTELLECTUAL DISABILITY, AUTOSOMAL DOMINANT 51; KMT5B-RELATED CONDITION; KMT5B-RELATED DISORDERS; MRD51
Parent terms: is a autosomal dominant intellectual developmental disorder
